developmental and epileptic encephalopathy 31A
Rattus norvegicus, Rat Genome Database disease ontology annotations

A developmental and epileptic encephalopathy characterized by onset in the first months or years of life of refractory seizures and global developmental delay from early infancy that has material basis in heterozygous mutation in the DNM1 gene on chromosome 9q34.

Identifier: DOID:0080437
Synonyms: DEE31; DEE31A; developmental and epileptic encephalopathy 31; developmental and epileptic encephalopathy 31A, autosomal dominant; early infantile epileptic encephalopathy 31; EIEE31
Parent terms: is a early infantile epileptic encephalopathy; is a autosomal dominant disease; is a developmental and epileptic encephalopathy
Evidence codes: ISO sequence orthology; ISS sequence or structural similarity

Genes annotated directly (2):
- Dnm1 (dynamin 1): ISO from OMIM; ISO from ClinVar PMID:15040446; ISS from MouseDO
- Mbd5 (methyl-CpG binding domain protein 5): ISO from ClinVar PMID:25741868
